Organism: Saccharomyces cerevisiae
Source: YeastEnrichr library GO Biological Process 2018
Set type: genes annotated to a Gene Ontology biological process

Genes (35):
ARF1, ARF2, ARL1, ARL3, BCH1, BCH2, BUD7, CHS5, CHS6, COF1, CSR1, EXO70, EXO84, GCS1, IMH1, PDR17, RCY1, RSN1, SEC10, SEC14, SEC15, SEC18, SEC3, SEC4, SEC5,
SEC6, SEC8, SFH5, SNC1, SNC2, SRO7, SRO77, SSO2, SYS1, VPS74

Gene list: Golgi to plasma membrane transport (GO:0006893)
